positive regulation of calcium ion-dependent exocytosis
Drosophila melanogaster, Gene Ontology annotations

Any process that activates or increases the frequency, rate or extent of calcium ion-dependent exocytosis.

Identifier: GO:0045956
Synonyms: up regulation of calcium ion-dependent exocytosis; up-regulation of calcium ion-dependent exocytosis; upregulation of calcium ion-dependent exocytosis
Parent terms: is a regulation of calcium ion-dependent exocytosis; is a positive regulation of regulated secretory pathway
Regulates: positively regulates calcium-ion regulated exocytosis
Aspect: biological process
Evidence codes: IBA biological aspect of ancestor; ISS sequence or structural similarity

Genes annotated directly (2):
- Cadps (Calcium-dependent secretion activator): involved in, ISS
- Rph (Rabphilin): involved in, IBA
